Organism: Homo sapiens
Source: Harmonizome dataset HMDB Metabolites of Enzymes
Set type: metabolite
Association: protein-metabolite associations by manual literature curation
Measurement: association by literature curation

Genes (120):
AGK AKAP13 ARAF ARHGAP29 ARHGAP45 ARHGEF2 ARHGEF28 AWAT1 AWAT2 BRAF CDC42BPA CDC42BPB CDC42BPG CDIPT CDS1 CDS2 CEL CHN1 CHN2 CHPT1 CIT DAGLA DAGLB DEF8 DGAT1
DGAT2 DGAT2L6 DGKA DGKB DGKD DGKE DGKG DGKH DGKI DGKK DGKQ DGKZ GAL3ST1 GMIP KSR1 KSR2 LIPC LIPE LIPF LIPG LPL MOGAT1 MOGAT2 MOGAT3 MYO9A
MYO9B PCYT1A PDZD8 PGS1 PITPNM1 PLCB1 PLCB2 PLCB3 PLCB4 PLCD1 PLCD3 PLCD4 PLCE1 PLCG1 PLCG2 PLCH1 PLCH2 PLCZ1 PLEKHM1 PLEKHM1P1 PLEKHM3 PLPP1 PLPP2 PLPP3 PNLIP
PNLIPRP1 PNLIPRP2 PNLIPRP3 PNPLA2 PNPLA3 PNPLA4 PRKCA PRKCB PRKCD PRKCE PRKCG PRKCH PRKCI PRKCQ PRKCZ PRKD1 PRKD2 PRKD3 RACGAP1 RAF1 RAPGEF2 RASGRP1 RASGRP2 RASGRP3 RASGRP4
RASSF1 RASSF5 ROCK1 ROCK2 SGMS1 SGMS2 SNTG1 STAC STAC2 STAC3 TNS2 TRPC3 TRPC6 TRPC7 UNC13A UNC13B UNC13C VAV1 VAV2 VAV3

Set: DG(22:4(7Z,10Z,13Z,16Z)/20:5(5Z,8Z,11Z,14Z,17Z)/0:0)
Link: http://www.hmdb.ca/metabolites/HMDB07694
